Pathway: adenosylcobalamin salvage from cobalamin
Species: Mus musculus
Database: MouseCyc, ConsensusPathDB

Genes (1):
- Mmab (methylmalonic aciduria (cobalamin deficiency) cblB type homolog (human))
